# Nicotine anti-Inflammatory Effect in Ulcerative Colitis

Organism: Homo sapiens
Source: Enrichr library Elsevier Pathway Collection
Set type: genes taking part in a curated pathway
Resource: http://www.transgene.ru/disease-pathways/

Genes (28):
- IKBKE (inhibitor of nuclear factor kappa B kinase subunit epsilon)
- TLR2 (toll like receptor 2)
- SP3 (Sp3 transcription factor)
- TRAF6 (TNF receptor associated factor 6)
- STAT3 (signal transducer and activator of transcription 3)
- IL6 (interleukin 6)
- PDPK1 (3-phosphoinositide dependent protein kinase 1)
- CHRNA7 (cholinergic receptor nicotinic alpha 7 subunit)
- IKBKB (inhibitor of nuclear factor kappa B kinase subunit beta)
- RAC1 (Rac family small GTPase 1)
- IKBKG (inhibitor of nuclear factor kappa B kinase regulatory subunit gamma)
- TLR4 (toll like receptor 4)
- IL1B (interleukin 1 beta)
- JAK2 (Janus kinase 2)
- HMGB1 (high mobility group box 1)
- AKT1 (AKT serine/threonine kinase 1)
- TIRAP (TIR domain containing adaptor protein)
- IRAK1 (interleukin 1 receptor associated kinase 1)
- CHUK (component of inhibitor of nuclear factor kappa B kinase complex)
- TICAM1 (TIR domain containing adaptor molecule 1)
- TNF (tumor necrosis factor)
- TICAM2 (TIR domain containing adaptor molecule 2)
- IL10 (interleukin 10)
- IRAK4 (interleukin 1 receptor associated kinase 4)
- MYD88 (MYD88 innate immune signal transduction adaptor)
- IL23A (interleukin 23 subunit alpha)
- NFKBIA (NFKB inhibitor alpha)
- MAP3K7 (mitogen-activated protein kinase kinase kinase 7)
